Set: aspartic-type peptidase activity (GO:0070001)
Species: Caenorhabditis elegans
Database: WormEnrichr library GO Molecular Function 2018
Set type: genes annotated to a Gene Ontology molecular function

Genes (18):
- asp-18 (Peptidase A1 domain-containing protein)
- asp-8 (Peptidase A1 domain-containing protein)
- asp-12 (Peptidase A1 domain-containing protein)
- asp-15 (Peptidase A1 domain-containing protein)
- asp-13 (Peptidase A1 domain-containing protein)
- asp-7 (Peptidase A1 domain-containing protein)
- asp-3 (Aspartic protease 3)
- asp-17 (Aspartic protease 17)
- asp-16 (Peptidase A1 domain-containing protein)
- hrg-7 (Aspartic protease 10)
- asp-14 (Peptidase A1 domain-containing protein)
- asp-2 (Peptidase A1 domain-containing protein)
- asp-9 (Peptidase A1 domain-containing protein)
- asp-1 (Aspartic protease 1)
- asp-4 (Aspartic protease 4)
- asp-6 (Aspartic protease 6)
- asp-19 (Peptidase A1 domain-containing protein)
- asp-5 (Peptidase A1 domain-containing protein)
